Organism: Homo sapiens
Source: Harmonizome dataset Roadmap Epigenomics Histone Modification Site Profiles
Set type: histone modification site profile
Association: gene-histone modification site profile associations by modification of histone near gene in cell or tissue
Measurement: histone DNA-binding by ChIP-seq

Genes (2878):
TIMM17B, PARP14, FKBP11, PKD2L2, SLC9A7P1, SHQ1, SPACA9, EIF2B4, ZNF660, LINC00619, CEP152, MIR152, ZNF557, FRMD3, CRTC1, KY, MIR4434, PFN4, NHSL1-AS1, LVRN, MIR4741, ZNF345, SPECC1, DBI, IFI44L,
MIR5047, PTHLH, SIPA1L3, LPL, MICAL1, MRPL57, IL17D, FRA10AC1, PARP6, CABYR, BATF3, NDUFS3, MAN2A2, CIBAR1-DT, WNT7A, CPSF7, DENND5A, CC2D1B, VPS11, NTNG2, ZNF470, TBCC, NT5C3B, USP30, SLC9A7,
KCNJ5-AS1, VCL, SRP72, C16orf46, OGDH, TRAPPC2, TTC8, IFT38, NNMT, TMEM72, MST1R, PLEKHM2, HACE1, SERPINA1, CYP24A1, TSR3, FAM86HP, MAMSTR, MASTL, TYW3, ZNF500, SUSD2, SPTBN5, BLMH, TGS1,
VEGFA, STUB1, SLC25A46, RNASE6, PEMT, UGT1A3, ST6GALNAC2, PCOTH, MAPKAPK5-AS1, PROK2, LGMN, H2BC17, CNPY2, KRT2, ANKS1B, S100P, BORCS8, ABCG5, CSPP1, SAP130, ERCC8, ILDR2, SEMA5A, TMED1, NR2C2,
VGLL2, NSFL1C, GPR137, TBC1D32, EFCAB13, ALDOA, SNORD18C, GLB1L3, TAF2, TRIM21, TFPT, COX15, ATP5MG, SPICE1, PARM1, CNTFR, ARHGAP22, EMC6, UTP15, SLC5A9, LIMK1, TNFRSF10B, HAND1, LAMTOR5, ANAPC15,
TRAP1, C19orf44, TTI2, LYPD6, SGK1, FOXB1, ST8SIA6, EVPLL, CFAP418, MYLK-AS1, C17orf75, GJB1, RTP3, TPGS2, KCTD18, CPLANE2, SLC38A7, PQBP1, PGM2L1, GAA, ZNF471, RSPH14, ALG2, GBGT1, PSMA3-AS1,
AK7, SCUBE1, ZMYM4, ETNPPL, SCAND3, MST1, NPM2, ATRAID, PRPF40B, PLK1, FAM229B, GEMIN8, SH2B3, TEKT1, CCKBR, EDC3, CHRD, NRGN, LOC100506314, DSCR9, HECW2, ADAMTS10, AS3MT, ZNF497, ZNF778,
SKA1, BMP8A, HDDC3, HOXA4, PCDH7, NEFL, VNN3P, RBM15B, NOL8, RAET1K, LOC440028, LINC00426, GART, TMEM41B, SMNDC1, SCYL1, RITA1, TIRAP, TEAD2, ST20-MTHFS, LPGAT1, ADAM8, TYW5, PROSER2, SLFN12L,
GATA3, CLHC1, PRKAB2, UNC13B, TTC13, NT5M, CEP131, RUSC2, NEUROG3, TEC, USP54, METAP1D, H4C3, ZNF440, CAMK2N2, SLC30A3, SGTA, MVD, RBM22, SLC6A20, ZNF410, HSPB6, RANGAP1, FLNC, MIR4257,
CIMAP3, KCNK12, EXOSC9, VAMP4, SMPD3, ZNF670-ZNF695, TPR, RPPH1, GRM8, SPSB3, ALKBH6, FUT8, ATG16L2, ACP7, PIGF, DNAH10, ZNF653, COQ9, PSMG1, PINK1, TFIP11, PUS10, TP53, FBXL18, SLC4A4,
ENO4, FAM169BP, RIPPLY2, MUC17, MRPL58, MBLAC2, TRIM67, SON, WFIKKN2, SH3BGR, PCDH20, PRDM6, ADRB1, CTSO, MCF2L2, SWI5, ESD, TJP2, LRGUK, RHNO1, ZKSCAN4, TMEM100, FRMPD1, MIR34A, CORIN,
MTCP1, TLL2, VIRMA, BMPR1A, PLBD2, SNTB2, CCDC82, MARK4, ZNF74, ZNF223, DAPK2, FBXW9, TPRKB, FOLR1, SLF1, HTRA2, TOMM5, SYT5, GNRHR2, NUP50, B4GALNT1, COPS2, FUCA1, CRELD2, ZNF804A,
SYNC, LOC100287944, DCBLD1, LAMB3, RTL8C, ING5, GRAMD2A, SV2B, FLT1, MIR1538, RAD21L1, TFDP1, TXN2, LENG8, SLC38A4, ARV1, SPRING1, QSER1, ZNF134, PRORP, ZNF576, LOC389705, ANKIB1, EPHX4, TOPBP1,
PRMT5, MIR4777, CHCHD2, ZNF250, RFC5, GPRC5C, CDHR5, CAPN8, RPS15AP10, SNORD28, RELB, ZNF33A, MTX3, MRPL4, HAUS2, KIAA1143, CENPS-CORT, QTRT1, NTAN1, HCK, BRIP1, KIF20A, CTNS, IGF2BP3, GABPA,
PHLDB1, METTL22, EBPL, SULT1C4, NPL, PRXL2A, UGT1A6, MIR365A, PIAS2, CFDP1, MCC, H2BC5, ADAM23, RCN2, SLC10A7, CXorf65, TOR1AIP2, MIR647, SLC43A3, NAT10, CSNK1G1, IL17REL, KLHL35, UPK3B, KPNA2,
NMRAL2P, ZCCHC9, MMS19, PARP15, ZNF142, MACROH2A2, FOXA3, GEMIN6, PPP1R7, SEMA4F, PSMD5, SEPSECS, ST6GALNAC3, RCC1, CEP250, PAICS, SLFN5, ECI2, TMEM59L, MIR210, AGT, SNORD93, LOC648987, PLCE1, LOC646626,
DENND6B, ANKRD22, CD37, HSPB2-C11orf52, TIGD7, GSTP1, SSR4, SNTA1, BTBD2, PIGZ, ZNF572, PRELID1, RHEBL1, MYCNOS, IFI44, ZNF230, SAMD5, GPR161, MIR3650, GTF2E1, ESR2, DNHD1, LYAR, TMEM214, CCDC38,
C15orf40, STK32B, PLEKHH3, CIAO3, H3C7, UROS, WDR86, PPID, PAPLN, TMEM106B, TMEM74, IL1B, LOC100131691, ANKRD34B, SPRYD7, MED16, LCN2, HAPLN1, LMBR1, TMTC4, ISG20L2, PSRC1, EPB41, HCST, GOSR1,
METTL25B, THBS2, TBC1D19, RNF25, KLHDC4, SPRY3, PON2, PPP2R3C, ZNF473CR, EAF1, KCNA1, AMDHD1, S100A11, KLHL26, ENTREP3, YJU2, SMC2, MIPOL1, UBE2T, PSMA1, ARHGAP32, PRIMA1, BMI1, PPM1L, SNHG3,
LRRC75B, CITED4, TTC9B, PTPN13, RINL, GEMIN7, NKX2-2, COL25A1, CCDC150, ADGRG1, CDH24, MRPS18C, NOLC1, FREM2, HAUS3, LOC100507250, ALDH16A1, SNX14, CAMLG, GLB1L2, RTN4IP1, DOCK3, GCSH, PRMT9, PHF7,
SLC7A4, ZCCHC4, ZFP3, STXBP4, GNAZ, ZSWIM3, DONSON, POP7, CEP170B, STAU2, BRCC3, MAD2L2, RUVBL1, KIAA0825, LACTB, SOX2, LOC285626, JHY, PRLHR, CDO1, DENND2B, GABPB1-IT1, TMEM244, CDC42EP1, TMEM132E,
PCDH10, PHYH, MIR759, MAPKAPK5, MIR3649, TOP2A, CEP162, SERP2, HAUS5, MIR559, DEFB136, MORN2, LRRC2, CAPS2, TNNC1, SNUPN, SLC52A2, THAP7, SNX2, IGHMBP2, P4HA3, TBC1D8B, LOC100132356, CFAP73, MRPL10,
CENATAC, ABLIM1, TMEM126B, ZNF350, ZNF605, EPB41L2, COPRS, CENPQ, ZFP90, TPRN, BNIP1, APOBEC1, SLITRK5, ZNF160, TNFRSF10A, MIS18A, ANKRD29, PLXNA3, IFTAP, GNA11, FGF5, SNORA61, KRCC1, KCNK3, JSRP1,
WNT3, RNLS, HOXC8, TBCK, TM6SF2, STK25, SYT6, MIR3936HG, MAP2K3, NHLRC4, SNORD45A, ABT1, PTK2B, KCNMB4, USE1, HOMER1, ZNF765, TBXT, DDX42, SCNM1, TNFSF4, PIGG, ELOVL3, MAP4K1, KRIT1,
ICA1L, PLAAT2, DNAI3, CHCHD5, SEMA4D, SUPT3H, ZMYND19, ALK, WFIKKN1, CR1L, DNAAF5, MRPL11, GTF2H3, PAFAH1B3, PLRG1, NDC80, PADI2, SCRN2, GSX1, EVC2, CAPG, STX17, GATB, ST20, DUS1L,
LRRIQ3, ZSCAN2, CADPS, RCAN1, CNR2, THUMPD1, ABLIM2, FN1, ZNF83, POC1A, MIR1250, AASS, USP43, C4orf33, TLR9, PIGW, HOXB4, NCK1, SEC61B, CHRNB4, CLIC3, PSMC5, CYP1B1, CLGN, IFRD1,
RIPOR3, RAD17, LOC100130950, DNAH11, NRSN2, LOC100128398, MIIP, GOLGA2, BEND6, LOC100507462, RHBDL3, SMIM29, ZNF510, SNORD97, ODC1, ZNF594, SCNN1G, CBX1, MIR609, RARG, IKBKE, CHLSN, ACTR1B, LAMB2, PCDH9,
GINM1, HAUS6, PXT1, RBM48, MRPL13, PITRM1, GRAMD1C, C8orf33, MIR145, WARS2, CNOT4, DDX31, SF3A2, RPL12, FCHO2, TIMM13, CMTM8, AUP1, IBA57, ZNF248, RAD54L2, PTPDC1, TADA2A, ANAPC11, NCKIPSD,
ASNS, BPNT1, AKIP1, RFC4, CIMIP6, ADGRV1, LEPROTL1, SERBP1, CD52, NT5C, MPHOSPH10, PGAM2, ALKBH8, SRSF9, OSBPL1A, CATSPERE, LRFN2, SNORA28, RPS11, KLHDC1, PPP2R3B, NDUFAF1, NEDD4, ADAMTS6, MCM8,
PRDM14, VWA1, FOXP2, BRD9, ZNF696, CCDC138, CFAP410, IGF1, ACER3, RAB29, SLC19A3, USP2, NKX3-2, PPIL6, JPH1, AHCY, MECOM, DUSP15, SUOX, NATD1, C20orf202, MEAF6, PGLS, ISM1, CDCA5,
CMC4, SNX22, SPATA33, DNAH6, CIBAR1, HYI, SLC30A4, LYRM4, ZNF566, SNORD139, SLC12A6, DCTD, PTRH1, TMEM18, PKD1L1, PDZK1IP1, BBS1, ZNF619, CLTA, PRMT7, TACR1, DLK2, ZNF668, SMYD5, CHAC2,
ST3GAL6, SUV39H1, MARK1, ATP6V0A1, THAP7-AS1, ST7, MYH10, PLEKHA3, MCMDC2, FERMT1, POLR3D, JAG2, IFT27, SAMD9L, ZNF347, ZNF112, ULBP1, FERRY3, ZNF333, ZNF875, PODXL, APTX, CLRN1-AS1, SRBD1, ZNF528,
PODNL1, KIF27, TMEM266, IFI30, USF3, ETV5, MED30, ANAPC4, CENPA, DDX12P, NFAT5, SGTB, ZEB1, MIR4708, HHIP, UBE2R2, COPG2, RAD51AP1, ELN, MIR3131, LINC01963, ERCC2, ZNF140, LRSAM1, SETDB1,
SMARCC2, PRMT3, EBF2, APBA3, SNORD27, EME1, AGBL2, SMPD1, SMIM11, SOWAHD, SLFNL1, ZSCAN31, EIF5B, CEP83, ATP11A, OTUD6B, UBA52, CWF19L2, TSLIG1, DMAC2L, SNORD46, NDP, ZHX2, CGGBP1, DEF8,
NDUFAF2, TRAPPC1, TROAP, XPC, MIR3973, ZNF501, ADGRL1, CFAP126, FHIT, CIRSR, KRT10-AS1, LYRM9, POLR1A, POU2F2, EBF1, TMEFF2, NUP210, RERG, DYNC1I1, ECHDC2, MIR425, PDP2, WDR47, LINC00235, RTKN,
LPCAT1, IL27RA, SLC34A3, KCNK13, TCHP, NFATC2, FAM216A, MB, TLNRD1, S1PR4, ENAH, RIC3, ADCY1, ZNF549, BLTP3A, ARHGAP33, OLFML2B, TCF24, SNORA71D, BAZ1B, PHF10, PLAUR, SLC43A2, COA4, STK11IP,
SOX5, CDKL2, MGST1, CDC14B, MCM3AP, ACYP2, YARS1, CCDC47, GP2, LRRC49, HK3, NUBP2, MTBP, SNORA11B, SLC4A8, ABHD16B, ZNF615, GPALPP1, WIPF1, UBE2A, CIT, DNAI2, CCND1, PLA2G4F, CCDC180,
ARMC6, APOO, RNF32, CIMAP2, TCP11, AXDND1, KCNJ12, FAM78B, DNAJB14, EMC8, ZMAT5, RAMAC, LINC02381, MT2A, HMMR, SLC7A6OS, MIR3925, EIF2B5, TRAPPC13, CCDC134, ERMARD, RCOR3, GYS1, PYM1, ZNF358,
NLRP6, METTL8, NPHP1, CCNQ, GOLGA8A, LOC100192426, SPDYA, SLC12A9, SLC26A4, NPHP4, FLJ36777, ZFYVE19, SDE2, H3C6, RANBP3L, MVB12A, ENTR1, ABL1, NPAT, ZGPAT, CENPL, RAD54L, SLC1A3, ACACA, INPP5F,
MIR191, COXFA4L2, TOMM20L, HAP1, LOC554206, BRSK2, LOC100270746, HLF, SOD3, CRABP1, NRAS, SCN9A, CRYAA, ZNF324, PGM2, ARGFXP2, NKD2, DTX3, AVEN, FAM124A, FAM89B, ZNF396, KYAT1, BIN2, MND1,
SLC16A2, HSPD1, GMPPA, TRAIP, RHOT2, COPS8, ZNF234, REG3A, BSN-DT, CD226, CD2BP2, NAGPA, FLRT2, DACT3, FLVCR1, HABP4, HELLS, MIMS1, TOP6BL, PTTG1IP, PCBD1, GLIPR1L2, NLN, FBXO32, SMUG1,
MRPL12, SEC22A, THAP10, CYTH2, PRSS12, TMEM116, DDX27, ELMOD1, SLC17A5, SLC5A6, C1QL1, INTS15, NIT2, ERO1B, CZIB, ZNF573, TTLL13, NDST1, AHI1-DT, SMARCB1, SLC17A2, CREB3L1, ENDOU, HMGN4, ZFAS1,
GPRIN1, MPV17L2, LHX1, WDR3, HOXB9, SRFBP1, ZNF274, NUDT16L1, ENTREP2, CCDC137, SETD7, RHOT1, P2RX6, MIR4633, DIO1, DGCR6L, BAIAP3, ARHGAP19, TEP1, AGPAT4, FADS3, SNORD21, DPCD, TSTD2, UGT1A4,
HENMT1, PFAS, ERF, ZNF480, MTRF1, DSN1, GLIS3, FDXACB1, ACOT7, ZNF624, USB1, MAB21L3, PRTG, IFT25, LOC728024, AKR7A2, MYOM2, PAM, UQCR10, ERAL1, LIPT1, SLC16A9, TNFRSF18, DBF4, TPD52L1,
SPTSSB, GUSB, PAX2, DUSP4, SLC29A2, MCEE, ZNF816-ZNF321P, MIR1915HG, NRIP2, PRXL2C, BICD2, DHX38, SNCB, ALX4, INTS1, DLX1, UQCRC2, ENHO, WBP11, COL8A2, ISM2, SNORA71E, PER3, HS6ST3, GEN1,
ISY1, KIF12, CIMIP2C, GDAP1, LOC285629, LSM1, SUGP2, PLA2G7, SNORD83B, ZNF18, LRRC57, SGO1, POLL, TMEM108, IL10RB, AK4, MGMT, NOL4, FADS6, EMC9, ORC4, ZNFX1, ZNF579, TTC4, SCP2,
DXO, CYP2J2, ZFP69B, CCNG1, MANSC1, LOXL4, ANAPC13, CRYBB1, WDSUB1, ZIK1, CPEB3, EXO1, TMEM52, MRI1, KMT5C, LOC100272217, ADGRG6, FAM120A2P, FOXA2, ABRAXAS1, NNT, DKK4, MRNIP, DYNLT2, MT1G,
MPV17, XRCC2, RAB3C, TESPA1, SMIM15, AKR1C4, ZNF584, STAG3L4, DLX3, ABCC2, ARHGAP19-SLIT1, WDR7, SLC22A7, LRRC25, FAM47E-STBD1, MTHFD1L, GTF2F2, DNAAF9, FRMD4B, LOC100288974, FAM110A, KRT80, CYP2U1, DNAJC27-AS1, CENPH,
LRATD2, VIPAS39, TTK, SPMIP4, PRR11, PF4V1, SENP2, MARCHF8, MIR4797, ROBO2, ASAP1, RASL10B, LSM3, EFNA5, HEATR5B, FAHD2A, MMAA, HACD1, HDIP1, CENPP, H2AC17, FEZF1, RHPN1-AS1, CTH, MYH11,
TMBIM4, UBR7, ZNF616, ZNF559-ZNF177, C10orf88, ENPP7, TMEM165, TMEM234, KIAA1328, ABITRAM, IFI27L2, ZNF266, SYCE3, NDUFB11, SNORD74, SNORA7B, NDE1, ALKBH3, SPATA25, MRPS10, MIR575, LRRC19, SNHG32, ATP6V1H, AGBL5,
YRDC, IGFBP5, ATXN1L, YEATS4, EXO5, ALG8, LRRC8A, ARHGEF7, DNAAF8, ABCG8, TMEM67, MTIF2, COX11, MACC1, SLC10A2, ACE, RCBTB1, EEF2, SSH3, C10orf95, ZNF75A, GAS2, TUSC1, PCSK7, SMPD4,
FLVCR1-DT, BNIP5, NUDT2, MDM2, CSTF1, PBLD, PPP2R5C, SHISAL2A, CFAP92, RRP9, LOC728084, ACOXL, ZFP30, TESK1, FUBP3, TTLL11, WWC1, DYNLL1, XRN2, ASCC1, LLGL2, LINC02817, ALDOC, ZNF502, RETREG1,
FRAS1, SNORD68, SIRPA, RFXANK, NID1, MIRLET7BHG, ATOH7, RSPH4A, MIR3667HG, B3GNT4, SCAMP1, RNU11, ETNK2, RALYL, CDNF, SAMD9, HELQ, SDHAF4, MIR31HG, RTTN, FGF14-IT1, INSYN2A, SELENOS, NDUFAF3, MTX1,
MAP7, ANKRD28, ALDH5A1, RDH16, IRAK4, FGF20, CMPK2, ANKRD24, TMEM161A, KNSTRN, AP3M1, MIR3148, STRADA, MIR4779, HACD2, PIGS, PLAAT5, ZNF252P-AS1, UCKL1-AS1, MAIP1, SNORD17, RRAGD, SLC2A3, AHCTF1, GPAT3,
ATL2, DRC5, DISP1, HDAC7, PDCD1LG2, FLJ45079, PABPC1L, CEACAM20, SNORD26, SMC6, BCL2L14, CHCHD6, DNER, LIG1, NODAL, MED20, ADAMTS8, LTBP1, ADPRM, ALG12, ZNF446, ZNF71, LOC728819, MCRS1, LLPH,
RABGEF1, MRPL36, ARRDC2, TRAPPC12, NUDT14, POU3F1, ZNF319, FBXO3, YIF1A, SNORD56B, IFT172, HMGN2, ZYG11A, MYLK, DPH5, SRCAP, ELAPOR2, TRIR, TUBGCP4, MAT2B, LOC100505622, CARD14, PAXIP1, MRPS31, C11orf52,
FUT3, NXPH4, TMEM192, EXOC7, PNO1, STRIP1, DZANK1, NUP107, FAXDC2, EXT2, LINC00612, RAVER1, SLC26A5, CD72, CDV3, CNOT9, GPATCH11, ASAH2B, TIMM9, TIMM29, DROSHA, ACO1, METTL1, ZNF878, AP1AR,
MIR320A, CCDC198, SARS2, GRIN2A, NHLRC2, EMSY, DCP2, GALNT12, LAMP3, ZNF70, IGF2BP1, P2RY14, TIMELESS, TRPC4, ASXL3, ERVK13-1, HS3ST4, ZNF284, STX8, CAPN15, CCDC121, GABRA2, MCRIP1, TUBB6, ZNF146,
LOC100505715, CACNA2D4, BPHL, GPRC5B, TAFA2, SNORD56, LMF2, ACADM, HBM, GLS2, CADM2, LINC02872, HADHB, C5orf22, TMEM86B, CTNNAL1, FKTN, HSPB2, ZNF43, RND1, PTGDR, CENPO, ZNF235, GPS1, FAM156A,
SLC36A4, SLC25A10, CNTNAP2, LINC00111, PRPF38A, ZNF749, PASK, JAZF1, MATK, CENPK, LEPR, PLXDC2, CPM, ZC2HC1A, TMCC2, IQCH, TLR1, NINJ2, ZFP36, MNX1, NUDT6, CEP70, ADORA1, ELOVL4, MOAP1,
ZNF287, FBF1, AP3B2, ERP29, DKK2, IMMP1L, VMA22, PSME4, ODAD4, LRRFIP1, KCTD8, PPP1R3E, OXLD1, IPCEF1, TBXA2R, TDRKH, C3orf18, GPSM1, BLTP2, COA5, RANBP1, THNSL2, KCNAB2, STX2, ZBED4,
DERL2, SEMA3C, QPCTL, STPG2, INAFM1, CEACAM18, CHRM4, SNORD42A, SIKE1, ST3GAL5, CLEC3B, GRWD1, SLPI, DCN, STAC2, BYSL, YBX2, KCTD13, LOC728743, RBFA, LOC100505666, UBE2J1, MIR646HG, ZC3HAV1, MST1L,
QTGAL, NXPE3, TIAM1, HSPA12A, GLTP, EFCAB10, TAX1BP3, SLC10A1, SEMA5B, CCDC122, MLLT10, NLRP14, ZCCHC8, NOC4L, EID2, TYMSOS, ATP9B, ZNF8, NEU1, ZNF45, ZNF846, EMC7, NDUFAF8, DTD2, EID1,
SUSD4, IL13RA1, SLC44A3, LMO3, SKA2, ELOVL1, EMID1, RPS6KA5, DIMT1, RPA2, TANGO6, H3C3, KCNJ16, PLK4, YPEL1, GOLGA1, CEBPB, SAMD8, SLC7A2, EFR3B, ESYT3, CDCP2, C2orf72, DIRAS2, RIT1,
ZNF611, C12orf60, TRAPPC11, ZNRF2, DZIP3, AP5Z1, RAN, MINDY4, LYSMD1, EPOP, DCTN3, FCRL6, CCDC43, APOBEC3C, ZNF204P, SERPINH1, TMX2, LRP8, CARD19, MRPS12, CAMK1, ADAMTSL1, ZFP82, HS3ST3B1, DPH3,
ERCC1, ORC1, SELL, NKX2-1, PATJ, PMS2P4, N4BP2, DARS2, GLOD4, SHCBP1, SCN1B, VKORC1, RAD1, DUSP14, YME1L1, ALX1, ZNF181, CCDC39, PRKCE, CASC15, COMMD2, ERICH6, PEX7, KRTAP12-3, AKAP19,
COMMD4, CEP135, TTLL7, NGDN, GAPVD1, TMEM14C, FN3K, HECTD4, APLN, APOE, CRNDE, RAB39A, CARD10, LOC81691, HNRNPUL1, ZNF670, THAP8, PTPN18, SNORA10, KIF15, HSD11B2, MIR4295, IKBIP, GFPT2, FAM218A,
LEKR1, MSH3, UBE2F, KLKB1, COL15A1, ELP4, FGFRL1, USP3, PCBD2, HNF1B, EEF1B2, ZNF487, ADGRL2, C1S, TRPM2, BSN, TMEM68, ARRDC3, LMTK1, QPCT, AURKB, GRK4, NPBWR1, CEP350, ADAMTS3,
MIR4317, ZNF530, PCCB, MAP4K2, GPM6A, GPSM2, TTLL9, GNG10, CACNG4, UBXN7, C18orf54, ASTL, ZNF674, ERI1, RFX2, PORCN, CYP2B6, KIAA0319, H2BC8, CKAP5, HMCN1, ANKRD40CL, DNAL4, DAB1, ALKBH1,
NWD1, TRAPPC5, RDH13, AGTPBP1, ANKRA2, RASEF, ZNF81, FYB2, PLAAT4, BRIX1, ME3, MIR1248, BCCIP, CHST10, AIDA, ECI1, PKNOX1, ZNF763, UBE2M, RESF1, ZNF93, MDS2, PTGR2, AIM2, HIBADH,
APAF1, BRD8, MRPL41, TCTN1, CMSS1, RIMS3, RASGRF2, FBXL6, HNRNPA1L2, CCM2, MARF1, ISLR2, SNORA33, RNF32-DT, DIDO1, IL10, KATNAL1, SLC10A4, ACTR6, ADK, DOCK7, TARS3, ZNF527, NLRC3, GFM1,
ZC3HC1, TEF, COA6, ITGB2, LGI3, DACT2, APH1B, SASS6, ZNF613, LARS2, BCL10, MELTF, ABCC3, BMS1, RCN3, FAM201A, OAZ3, TBL3, CEP41, ZFP28, AGA, ALYREF, PEX1, TDP1, GSC,
TMEM135, ILDR1, DNAAF10, ACAD9, ADH6, MIR600, GON7, NKX3-1, LGR6, UCN3, MIR4761, FKBP2, TRIM71, METTL4, BTBD10, ZNF614, LOC100507346, PGBD4, MPP2, SLC26A11, SNIP1, GPC3, LINC00652, WDR49, ZNF785,
TCAF1, TIMM8B, UBL5, INPP4B, VPS50, CPXM1, MRPL27, COCH, INTU, SNORD117, PARD6A, DDIT3, RBM23, DIAPH3, MCTP1, TTC23L, SDHD, CADM4, HCG25, ITGB3BP, FBXO27, ZMYND10, LIPH, EP400P1, LOC100506178,
MEX3D, SETD6, IQCK, ZNF420, PIMREG, ARIH2OS, ATP6V0CP3, WIPI1, ATP2C1, DSCAML1, SBK1, MIER1, TMEM94, HAS2, MAD2L1, TMEM250, ERH, DDX59, CABIN1, HPSE2, DOCK9, ANKEF1, CXCL3, NPPC, COL2A1,
ALMS1, RBM10, SNRPE, FPGT-TNNI3K, RACGAP1, SGIP1, KLHDC9, SMIM26, PLA2R1, SYBU, RNASE7, TIPE1, DCTN5, DCAF1, SP5, PHLDA1, TRIM35, ATAD3B, FBXL9P, MAPK11, LEPROT, CREB3L3, GLIS3-AS1, CHUK, RBIS,
ZNF391, WNT6, MIEF1, CELF6, DLST, MAPK12, CENPBD1P, TRIM7, SNF8, PDE8B, ZNF639, USP37, MANEAL, IGFBP3, GATC, SCAMP3, GHR, ZNF214, FRMD5, NKX6-1, DLL3, FAM241B, PRRT3, NCAPH2, SCPEP1,
ALG5, TMEM86A, BRINP3, F5, VPS45, MCM3AP-AS1, ZNF629, SDHAF2, RBMS2, THADA, RHBDF1, DDX41, PFKM, CCDC83, LRRN2, MIR4281, HSD17B14, RBM8A, UBTD1, MYEOV, GGACT, ZBTB37, THG1L, HADHA, ARMC1,
ANKZF1, AQP5, ACTA2, TELO2, VAX2, H1-2, IFT57, BORCS8-MEF2B, IKZF2, RBPMS, BCAN, LRFN3, CACNA1C, ZNF580, RXRG, CRIPT, RAB4B-EGLN2, CIZ1, ATF2, FGF7, ABI3BP, MYRIP, SLC25A5-AS1, CC2D2B, ABCA2,
ATG9A, CD300LD-AS1, TIMM44, CRELD1, ARL11, DNAJC27, SNORD15B, ARMH4, MIR4309, WDFY3, CFAP144, WDR35, TSPAN11, FERMT3, MATN3, VPS18, ADAP2, INO80E, FRZB, PTPN7, WDR55, RBBP8, FAM184B, AGPAT2, ZNF774,
METTL2A, ADRB2, ENPP5, ID2, TULP3, ZNF26, ENPP1, TOM1, S100A16, LOC339529, P2RX6P, SH3TC2, EFCAB7, MTFR2, SPHK1, EIF2B2, COL14A1, EGFEM1P, BCS1L, UQCR11, LOC100129917, DEPDC1B, DGKA, TRIP13, ABCG4,
CALY, SLC48A1, MGC72080, CFAP299, RNF150, MAP3K6, GPR3, DEDD2, NIBAN3, H3C8, ULK4, AKR1B10, C5orf34, METTL14, KCNJ4, SPG11, RBL2, PEX19, UQCRH, MIR484, MICALL2, ZNF41, VPS13C, PRMT1, ZCCHC17,
PTPRM, ATP13A2, PCDH12, SNORD103C, CNR1, NUBPL, FLYWCH2, KLHDC7A, LYSMD4, NR2F2, PRPH, TMED11P, LNPK, ARMC3, SHPK, MARCHF2, SULT1E1, FCHSD1, OSGEPL1, SNRNP40, PTK2, TLR4, LOC344967, FAM50B, ICA1,
TRIM14, PAPSS1, HDAC6, PRRT4, TREM1, CCDC112, RAP1GAP, EIF2B1, RAB3IL1, ITGAL, ARL3, CHST13, CYP2S1, MIR2277, DHX57, DHRS12, SPC25, SUFU, SNORA3B, MRRF, CDR2L, SHTN1, STK36, CD300LF, GUSBP5,
MTA3, RAB6B, GLIPR1L1, CA5BP1, MAK, ANKRD53, PARP9, PBXIP1, ZNF14, XPNPEP2, ZFAND4, TBR1, ALPI, MLLT6, COPS7A, REEP3, CH25H, GTF3C4, ELP1, CFAP90, FOXL2, ZNF432, KIF18B, EML5, SLC25A40,
STRIP2, DNAL1, VWDE, UCP1, CFAP36, SMC5, ARL6, AGK, BRF1, B3GNT9, LY6E, SENP7, STK4, SLF2, PPTC7, CPS1, ZNF587, RIPK2, BOC, SIX3, SPAG16, MIR615, LOC155060, NCF2, NUFIP1,
MRPL9, EEF1AKMT3, NCAPG2, ZNF702P, NAMPT, HPCAL4, EBF3, TRIM3, PGM1, C11orf65, HTR2B, TSGA10, REXO1, SGSH, CCL5, TTC27, ANKRD26, DBF4B, VPS53, SARM1, NUMA1, KBTBD3, AASDH, KDM6B, ZNF746,
ZNF428, CC2D2A, PACS1, LZIC, PSMC4, NEIL2, SUV39H2, NMNAT1, DHRS4, ADAMTS7, GDAP2, MRPS27, PITPNC1, KIF11, CCDC149, ERVMER34-1, DPH6, RNPS1, COL17A1, TRIM37, RGMA, HOPX, RWDD4, MED7, DSCC1,
NDUFS1, LOC100499484, LRAT, ACAD10, TTPAL, RTN2, CRYZ, MRPL3, MEOX2, DHX40, FKBP8, SWAP70, FAM91A1, COMMD8, EFNB3, CDC25A, FBXO48, BUD13, TSPAN5, TMEM120B, PDE3B, CCDC124, HSBP1L1, MIR4514, PLA2G4B,
SPEF2, ZNF829, CFAP70, RAB23, DHX30, CLSTN3, TRIOBP, FKBP3, ZWINT, UNQ6494, ZFP14, HTR7, ZBTB49, H3C11, PDRG1, EMX2OS, RHPN1, KMO, AASDHPPT, DLX6, RFXAP, RALA, TRMT13, ZNF646, DTWD2,
ELAVL3, ARFGAP1, REEP2, PPOX, CCNF, CISD1, CCDC169, ZNF148, PTCD2, DDIT4L, ZNF561, C1RL-AS1, UGT2B7, ICE2, MAN2C1, LGI2, TSLIG3C, FTO, F13B, LRRC41, SH2D5, MGP, FIRRM, DPYSL5, SPINK1,
RPP40, KIAA0586, BCO1, GCA, ZKSCAN2, QNG1, SEC14L5, SFXN2, ZNF850, DCBLD2, RTN4RL1, CDH15, ICAM3, PPP1R26, AFG3L1P, ZNF354C, DOC2GP, IFT52, ZBED3, MIR4665, F10, CFAP298, TAGLN, KLHL2, MAPK4,
ZNF770, PIAS3, WDR4, UTP6, NHLRC1, MAPK8IP3, TWNK, DKK1, NOP14, PKIG, H4C4, UNC50, SHISA8, PROSER3, DLL4, DSTYK, NEMP1, MAP6D1, INO80, CDYL2, NLE1, PYGL, ZNF331, PPP2R5E, LMO1,
HSP90AB4P, FLCN, PLEKHJ1, DNAJB5, SIL1, CSRP2, ZFP64, LAMA3, FHL2, ZNF816, GAS5, CLUH, MAN2B2, MED29, KCNV1, UQCC5, OLA1, PFDN2, MIPEP, LOC100131347, MEGF11, ZNF793, CCDC169-SOHLH2, SNORD57, TUFM,
COX4I1, BCKDK, MIR557, E2F2, FGD3, KDF1, GHRL, POMP, N4BP1, NR3C1, PHC1, GJC3, PPP3CB, IRAK1BP1, SPI1, MIR4684, MIR760, SEH1L, AMER1, FAM53A, ZNF544, TOGARAM1, MRM3, CITED1, FDXR,
PRIM2, GNG8, EPB41L3, CAAP1, NUCB2, OGG1, MEF2B, MEP1A, ACSF2, IDH3G, CFAP53, SERP1, MOCS3, SIX5, NUP133, PTCD3, MTVR2, SMC1B, GALNT11, C2orf76, TBCB, SNORD100, CAMK2D, ATF6B, ZBTB8B,
TMEM198, MED19, C2orf15, ARC, OSBPL3, EIF4E, EFCAB6, EPHA3, FPGT, NOP53, RABL3, ACAP2, THNSL1, ZMYM5, CHMP4A, PWP1, CDK19, LAMTOR2, NIT1, INPP5B, MTRFR, ACP6, CLDN1, APOD, RRN3,
EXOC1, PSMD13, PXMP4, SNPH, UFL1, LINC00313, POLI, TUBB3, AFG2A, UBXN11, PSAT1, MARCHF5, PDE1B, CACNB3, BCAS3, SLC26A6, ARL1, USP36, MACROD1, NSD3, LSS, DCXR, PLA2G2A, EIF4E1B, ARHGEF18,
SYT7, ZNF571, PDCL3, CLRN1, YIPF4, CDK5RAP2, WDR19, FMN1, H2AX, NDUFV1, HIRIP3, SEPHS1, SMIM8, THSD1, NEU4, CYP4F11, MAP1LC3B2, SLC35G2, SPC24, AP1S2, DENND2C, OXGR1, VWA5B2, MIR4657, GTPBP8,
MYDGF, CPVL, SET, TRPV3, ASPM, LINC00482, BRAP, NARS2, COL6A4P1, BASP1, GGH, MAP3K13, GIMAP8, RET, ZNF606, FAM161A, E2F5, PPARGC1A, ATXN2L, TARS1, FADS1, CXorf58, AHSA1, ZNF790, GNA14,
CNPY1, KPNA5, TRPC3, JPH2, SPAG17, EIF4E2, PRSS22, YIPF2, CDH3, SNORA70G, PRPF31, ASNSD1, MYO7A, SLC66A1, NCBP1, NOCT, CFAP251, MIR4743, COL21A1, NLRX1, TIGIT, TACC2, ADAMTS19, APIP, PRKACB,
GPR158, TIGD6, DAGLB, ISY1-RAB43, ZNF772, NMT2, CEMP1, CSNK2A2, SLC9A3-OT1, BRD10, CFAP263, GPN1, DTD1, ZNF700, NAA60, ZNF503, SYVN1, SLC35D4, TUBE1, PLAT, OPN3, TRNAU1AP, ZNF416, RIC8B, GNMT,
HAPLN3, SLC9A9, ATP10D, CDC37L1, TYK2, FGL2, C2orf42, SCRN3, RTN4R, ZEB1-AS1, CHST14, C18ORF21, IDUA, AVPR2, F7, TJP1, KCNE2, ARL5C, SNORA70, NRIP3, AGAP3, EPB41L4A, PDP1, DNM3, SEPTIN7P2,
ARHGAP20, GPR176, KCNJ9, IGSF8, COMMD7, MLF1, BRMS1L, SLC4A11, CCDC175, PDLIM7, C3orf80, POP4, ZNF132, ZNF334, SYNE3, TNFSF9, NF1, RAET1L, PUS7L, MCF2L, SRM, KLHL32, PLAGL1, MRPL21, NDUFA3,
L2HGDH, GSTA7P, VPS54, UNC93A, REG1B, NIFK, STOML1, CYP3A43, AADAT, CROCC, NAGK, ICAM5, ZNF256, PTOV1, RPL8, CABP1, MRPL46, NICOL1, TREML2, DUS4L, PALB2, RFNG, QRSL1, STBD1, POLQ,
SNX17, PDX1, OXNAD1, USP46, UBXN8, DYNLRB2, CFAP119, BCAM, CCDC28A, TMEM237, COQ3, RPS3A, CFAP206, MAK16, JRKL, SPIRE1, RIN1, CIITA, TDRD5, AK8, RAB4B, POLR3F, MTHFD2L, DDX51, SEC61A2,
C8A, BROX, THSD1P1, TMEM38A, ABCA7, LCA5, PODXL2, KIF3B, GSTM4, CBX2, LPXN, NIM1K, VSNL1, CENPS, DCHS2, PRKD2, PAAF1, GALNT5, BST2, ZNF789, NOL7, C20orf96, ZNF583, HMSD, SNORD25,
LOC100506085, TAGLN3, IRGQ, SNRPD2, KANK1, LRRC34, FOXO4, ZNF7, CNIH4, MEIS1, BICDL1, AAGAB, RIBC2, TSACC, POLR3G, SLEAR, CAPN7, HRH3, OPHN1, SCO1, PDE9A, CHPF, MIR4289, AZGP1, ARFGEF3,
PIK3R3, UBFD1, PIK3CD-AS1, SNORD36C, ZNF133, RAB28, TMEM44, CYP2A7, EIF2A, LOC728752, UBE2F-SCLY, PVALEF, SLC45A2, RAB19, MFSD2B, DTNBP1, PRKCSH, NUDCD2, RPGRIP1L, ZNF623, CFI, SLC39A9, KIAA2013, BCL2L12, RUNDC3A,
TMX2-CTNND1, OTOP3, SNORD50A, LYPD3, R3HDM1, RBM19, RSL1D1, ABCF2, PKHD1L1, PTGER1, FKBP5, KLRG1, CUTC, PTRHD1, NDNF, LOC554223, SERGEF, LINC00323, MAP3K9, MARVELD3, TBX6, PIK3C2A, ZNF672, ZBTB47, ARHGEF6,
BAD, LAYN, SNORA81, IRAG2, ZNF568, BAG4, BTBD6, TEDC2, PPP1R42, SNORA13, MYCBP, HLA-L, PAF1, THOC1, PLEKHG7, CHMP1A, CACNA2D1, LOXL3, ACBD6, TTBK2, LOC100132781, CDHR2, PPWD1, NPLOC4, CREG1,
ZNF141, EMX1, PARP16, RXYLT1, POLA1, ZBED5, RETNLB, SCN3B, ATP6V1C2, CTDSPL2, ERGIC3, AURKA, BAIAP2L2, TMEM267, ANKRD33B, KCTD19, DMRTA2, CDKL1, GALNTL6, POGLUT3, FFAR4, ZNF252P, LYSET, LAD1, RGS1,
NVL, COPG1, RBBP5, IER3, EVX2, SLC39A11, ASAP3, NCOR1, HIVEP3, SLC9A6, GNAL, PI3, KCNK17, SNORD48, GUCY1A1, DHFR, GUCY1B2, FAM151A, COL5A2, ODR4, MAN1B1, TRMT6, EBAG9, BBS7, NUDT17,
FOXH1, KRABD3, ZNF260, C7orf57, LRWD1, CHFR, OLIG1, NLGN3, SLC25A6, MIR4696, OFD1, UCA1, HAUS4, MRTO4, SLC35D3, JAM2, INSIG2, CXXC4, CEP55, ZNF226, POLR2I, LYRM2, KCNF1, MIR4733, FTCDNL1,
GGT6, DNAJC28, SERPINE3, NFATC4, LOC284080, METTL18, HJURP, WNT2, SENP1, BCDIN3D, ZFP41, CERCAM, WDR27, STIP1, CELSR3, COPS9, ZNF491, PGAM5, LOC440461, EEF1G, SERPINB9, RPAP2, WSCD1, CEP126, LOC728323,
STK31, KBTBD4, CIAPIN1

Set: H3K4me1_Duodenum Mucosa
